Disease: Bifid nasal tip
Species: Homo sapiens
Database: DisGeNET, all sources
UMLS: C0426428
Class: Finding

Score 0.1 to 0.3 (10):
- ALX3 (ALX homeobox 3)
- ATP6V1B2 (ATPase H+ transporting V1 subunit B2)
- EFNB1 (ephrin B1)
- FZD2 (frizzled class receptor 2)
- HSPA9 (heat shock protein family A (Hsp70) member 9)
- BCOR (BCL6 corepressor)
- CPAP (centrosome assembly and centriole elongation protein)
- ZSWIM6 (zinc finger SWIM-type containing 6)
- ALX4 (ALX homeobox 4)
- FREM1 (FRAS1 related extracellular matrix 1)
